protein localization to cytosolic proteasome complex
Homo sapiens, Gene Ontology annotations

A process in which a protein is transported to, or maintained in, a location within a cytosolic proteasome complex.

Identifier: GO:1904327
Synonyms: protein localisation in cytosolic proteasome complex; protein localisation to cytosolic proteasome complex; protein localization in cytosolic proteasome complex
Parent terms: is a intracellular protein localization
Aspect: biological process
Evidence codes: IMP mutant phenotype

Genes annotated directly (1):
- ATXN3 (ataxin 3): involved in, IMP (part of positive regulation of ERAD pathway) PMID:17000876
